Relations of Homo sapiens ZNF274 in curated interaction databases, through Pathway Commons

ZNF274 interacts with AKAP1 (HPRD) [PMID 12223483]; ATRX (BioGRID) [PMID 27029610]; CBX5 (IntAct/BioGRID) [PMID 20562864]; CUL3 (BioGRID) [PMID 35563538]; DIRAS1 (BioGRID) [PMID 33961781]; GRB2 (IntAct) [PMID 17474147]; H1-1 (IntAct/BioGRID) [PMID 28514442, 33961781]; MALSU1 (IntAct/BioGRID) [PMID 28514442]; MAX (BIND) [PMID 12808131]; MDM2 (IntAct/BioGRID) [PMID 28514442]; MRPL27 (IntAct/BioGRID) [PMID 28514442, 33961781]; MRPL30 (BioGRID) [PMID 33961781]; MRPS14 (IntAct/BioGRID) [PMID 28514442]; MYC (BIND) [PMID 12808131]; MYCBP (HPRD) [PMID 12223483]; NGFR (HPRD) [PMID 10545116]; PRKAR2B (HPRD) [PMID 12223483]; RPL26L1 (IntAct/BioGRID) [PMID 28514442, 33961781]; RPS27A (IntAct/BioGRID) [PMID 28514442, 33961781]; SETDB1 (BioGRID) [PMID 21170338]; SRY (BioGRID) [PMID 19850934]; TRIM28 (IntAct/BioGRID) [PMID 19850934, 21170338, 25421577, 28514442, 33961781]; ZNF10 (BioGRID) [PMID 17512541].